adenoma
Homo sapiens, DISEASES (Jensen lab), knowledge channel; confidence from 1 to 5

A cell type benign neoplasm that is composed_of epithelial tissue in which tumor cells form glands or glandlike structures.

Identifier: DOID:657
Synonyms: acinar cell adenoma; acinic cell adenoma; adenomas; basal cell adenoma; Basal Cell Adenomas; Monomorphic Adenoma
Parent terms: is a cell type benign neoplasm; is a Glandular and Epithelial Neoplasms
Child terms with annotated genes: pituitary adenoma (1); Adenomatous Polyps (2)

Genes annotated directly (1):
- PRL (prolactin): confidence 4, AmyCo

Further genes annotated to more specific terms (2):
- APC (APC regulator of Wnt signaling pathway)
- MUTYH (mutY DNA glycosylase)
